# MKS complex

Organism: Drosophila melanogaster
Source: Gene Ontology annotations
Aspect: cellular component
Evidence codes: IBA biological aspect of ancestor; IEA electronic annotation; ISS sequence or structural similarity; NAS non-traceable author statement

A protein complex that is located at the ciliary transition zone and consists of several proteins some of which are membrane bound. Acts as an organiser of transition zone inner structure, specifically the Y-shaped links, in conjunction with the NPHP complex. The MKS complex also acts as part of the selective barrier that prevents diffusion of proteins between the ciliary cytoplasm and cellular cytoplasm as well as between the ciliary membrane and plasma membrane.

Genes annotated directly (6):
- Mks1 (Meckel syndrome, type 1): part of, NAS PMID:27577095; ISS; IBA
- B9d2 (B9d2): part of, NAS PMID:27577095; ISS; IBA
- CG15923 (uncharacterized protein): part of, IEA
- B9d1 (B9d1): part of, NAS PMID:27577095; ISS; IBA
- Cc2d2a (Coiled-coil and C2 domain containing 2A): part of, NAS PMID:27577095; ISS
- tctn (tectonic): part of, NAS PMID:27577095; ISS

Identifier: GO:0036038
Synonyms: MKS module
Parent terms: is a protein-containing complex; part of ciliary transition zone
